ZNF280D
Homo sapiens, miEAA, NPInter mature

microRNAs (28):
hsa-miR-3167 hsa-miR-452-3p hsa-miR-582-3p hsa-miR-1208 hsa-miR-1224-3p hsa-miR-30e-3p hsa-miR-30a-3p hsa-miR-876-5p hsa-miR-561-3p hsa-miR-499a-3p hsa-miR-4281 hsa-miR-200b-3p hsa-miR-30d-3p hsa-miR-4328 hsa-miR-600 hsa-miR-579-3p hsa-miR-302a-3p hsa-miR-4275 hsa-miR-548k hsa-miR-224-3p hsa-miR-4307 hsa-miR-573 hsa-miR-590-3p hsa-miR-200c-3p hsa-miR-34c-3p
hsa-miR-660-5p hsa-miR-935 hsa-miR-2116-3p
